PMC10093344__F3
Homo sapiens, Harmonizome dataset PFOCR Pathway Figure Associations 2024

Tumor immunosuppressive mechanism of AIM2 in TIDCs (Pathway Figure Optical Character Recognition, )

Study: PMC10093344
Link: https://pfocr.wikipathways.org/figures/PMC10093344__F3.html
Set type: pathway
Association: protein-pathway associations extracted from figures in published literature
Measurement: association by literature curation

Genes (7):
- AIM2 (absent in melanoma 2)
- CGAS (cyclic GMP-AMP synthase)
- CXCL10 (C-X-C motif chemokine ligand 10)
- GSDMD (gasdermin D)
- IL18 (interleukin 18)
- IRF3 (interferon regulatory factor 3)
- TBK1 (TANK binding kinase 1)
